CD8+ T cell, Blood
Mus musculus, CellMarker 2.0

Cell Ontology: CL:0000625
Papers: Increased angiogenic response but deficient arteriolization and abnormal microvessel ultrastructure in critical leg ischaemia. The British journal of surgery 2006 (PMID 16952207) | Spatial reconstruction of immune niches by combining photoactivatable reporters and scRNA-seq. Science (New York, N.Y.) 2017 (PMID 29217582)
Tissue: Blood
Condition: normal

Marker genes (5):
- CD8: experiment (PMID 16952207)
- Cd8a (CD8 subunit alpha): single-cell sequencing (PMID 29217582)
- Cd8b1 (CD8 subunit beta 1): single-cell sequencing (PMID 29217582)
- Tcf7 (transcription factor 7, T cell specific): single-cell sequencing (PMID 29217582)
- Trbc2 (T cell receptor beta, constant 2): single-cell sequencing (PMID 29217582)
